Organism: Xenopus tropicalis
Source: Alliance of Genome Resources disease annotations
Evidence codes: IEA electronic annotation

Associated genes (3):
- casr (calcium-sensing receptor): implicated via orthology, IEA based on CASR (Hsa) | marker via orthology, IEA based on Casr (Rno)
- tbx1 (T-box 1): implicated via orthology, IEA based on TBX1 (Hsa)
- vdr (vitamin D receptor): marker via orthology, IEA based on Vdr (Rno)

Further genes annotated to more specific terms (91):
xpr1 slc34a3 alpi.2 trex2 cmpk2 pla2g7 tagln MGC89056 ocln golgb1 pdgfrb trpm6 LOC116408818 jam2 slc29a1 trmt5 enpp1 sod2 gsn samhd1 fgf23 atp5f1d polg2 brd4 mgp
slc34a2 ammecr1 cyp27b1 gpx3 LOC101730829 stx16 pth1r slc20a2 clcn3 gpx1 rnaseh2a phactr1 abcc6 kl mthfr rnaseh2c rnaseh2b notch1 agt cldn19 clcn4 smarca4 fbn1 nt5e cyp24a1
fgf23.2 galnt3 cyp3a4 cd40 pdgfb sod1 myorg ctnnb1 cd40lg adar il6 alpi phex fam20a.2 cenpc ap2s1 amelx sparc tm7sf2 lbr fgf2 pthlh lsm11 runx2 pik3r1
cyp2r1 bmp4 alpl bglap tnfrsf11b naa60 samd9l erbb2 fam20c clcn5 LOC100494927 ifih1 vkorc1 LOC116407927 fam20a rrp12

Disease: calcium metabolism disease
Disorders in the processing of calcium in the body: its absorption, transport, storage, and utilization.
Identifier: DOID:10575
Synonyms: calcium metabolism disorder; calcium metabolism disorders
Parent terms: is a mineral metabolism disease
Child terms with annotated genes: renal hypomagnesemia 5 with ocular involvement (1); rickets (15); hypercalcemia (7); calcinosis (75); pseudohypoparathyroidism (2); Hypercalciuria (5); Hypocalcemia (5)
